# congenital muscular dystrophy with cataracts and intellectual disability

Organism: Caenorhabditis elegans
Source: Alliance of Genome Resources disease annotations
Evidence codes: IEA electronic annotation

A congenital muscular dystrophy characterized by onset of progressive muscle weakness in early childhood with autosomal recessive inheritance that has material basis in homozygous or compound heterozygous mutation in the INPP5K gene (607875) on chromosome 17p13.

Associated genes (1):
- inpp-5K (Inositol polyphosphate 5-phosphatase): implicated via orthology, IEA based on INPP5K (Hsa), inpp5ka (Dre)

Identifier: DOID:0080197
Synonyms: congenital muscular dystrophy with cataracts and impaired intellectual development; MDCCAID
Parent terms: is a congenital muscular dystrophy; is a autosomal recessive disease; is a intellectual disability; is a limb-girdle muscular dystrophy; is a cataract
